# oncogenes

Organism: Homo sapiens
Source: Harmonizome dataset Phosphosite Textmining Biological Term Annotations
Set type: biological term
Association: protein-biological term associations by occurrence of biological term in abstracts of publications describing phosphosite on protein
Measurement: association by text-mining

Genes (107):
- CCND2 (cyclin D2)
- KCNA1 (potassium voltage-gated channel subfamily A member 1)
- SRC (SRC proto-oncogene, non-receptor tyrosine kinase)
- SPI1 (Spi-1 proto-oncogene)
- DUSP4 (dual specificity phosphatase 4)
- STAT6 (signal transducer and activator of transcription 6)
- FLT3 (fms related receptor tyrosine kinase 3)
- STK4 (serine/threonine kinase 4)
- BCAR1 (BCAR1 scaffold protein, Cas family member)
- ATM (ATM serine/threonine kinase)
- STAT3 (signal transducer and activator of transcription 3)
- CTNNB1 (catenin beta 1)
- RAF1 (Raf-1 proto-oncogene, serine/threonine kinase)
- CDC6 (cell division cycle 6)
- CTBP1 (C-terminal binding protein 1)
- NF2 (NF2, moesin-ezrin-radixin like (MERLIN) tumor suppressor)
- RUNX3 (RUNX family transcription factor 3)
- RELA (RELA proto-oncogene, NF-kB subunit)
- H2AX (H2A.X variant histone)
- ESR1 (estrogen receptor 1)
- LATS1 (large tumor suppressor kinase 1)
- MAPK15 (mitogen-activated protein kinase 15)
- JAK2 (Janus kinase 2)
- RB1 (RB transcriptional corepressor 1)
- MYC (MYC proto-oncogene, bHLH transcription factor)
- EGFR (epidermal growth factor receptor)
- CAV1 (caveolin 1)
- FBXW7 (F-box and WD repeat domain containing 7)
- MAF (MAF bZIP transcription factor)
- NEK6 (NIMA related kinase 6)
- IGF1R (insulin like growth factor 1 receptor)
- BECN1 (beclin 1)
- SMAD1 (SMAD family member 1)
- NBN (nibrin)
- RAD52 (RAD52 DNA repair protein)
- ATF2 (activating transcription factor 2)
- FOSL1 (FOS like 1, AP-1 transcription factor subunit)
- RPS6 (ribosomal protein S6)
- CCDC6 (coiled-coil domain containing 6)
- BRAF (B-Raf proto-oncogene, serine/threonine kinase)
- NTRK1 (neurotrophic receptor tyrosine kinase 1)
- AICDA (activation induced cytidine deaminase)
- STAT1 (signal transducer and activator of transcription 1)
- CBL (Cbl proto-oncogene)
- MET (MET proto-oncogene, receptor tyrosine kinase)
- GAB2 (GRB2 associated binding protein 2)
- CHEK1 (checkpoint kinase 1)
- PTPN3 (protein tyrosine phosphatase non-receptor type 3)
- PTEN (phosphatase and tensin homolog)
- MAFA (MAF bZIP transcription factor A)
- THOC5 (THO complex subunit 5)
- ABL1 (ABL proto-oncogene 1, non-receptor tyrosine kinase)
- RAB34 (RAB34, member RAS oncogene family)
- LCK (LCK proto-oncogene, Src family tyrosine kinase)
- SKP2 (S-phase kinase associated protein 2)
- GSK3B (glycogen synthase kinase 3 beta)
- BAD (BCL2 associated agonist of cell death)
- SHC1 (SHC adaptor protein 1)
- AKT1 (AKT serine/threonine kinase 1)
- ERBB2 (erb-b2 receptor tyrosine kinase 2)
- ERF (ETS2 repressor factor)
- CCND3 (cyclin D3)
- MECOM (MDS1 and EVI1 complex locus)
- YY1 (YY1 transcription factor)
- IFNAR2 (interferon alpha and beta receptor subunit 2)
- PIN1 (peptidylprolyl cis/trans isomerase, NIMA-interacting 1)
- FOXO3 (forkhead box O3)
- EZR (ezrin)
- JUN (Jun proto-oncogene, AP-1 transcription factor subunit)
- H3C1 (H3 clustered histone 1)
- FLNA (filamin A)
- RET (ret proto-oncogene)
- MTOR (mechanistic target of rapamycin kinase)
- PDHA1 (pyruvate dehydrogenase E1 subunit alpha 1)
- ZNF622 (zinc finger protein 622)
- STK3 (serine/threonine kinase 3)
- PXN (paxillin)
- EIF3H (eukaryotic translation initiation factor 3 subunit H)
- TP53 (tumor protein p53)
- CDK2 (cyclin dependent kinase 2)
- IKBKB (inhibitor of nuclear factor kappa B kinase subunit beta)
- AFF1 (ALF transcription elongation factor 1)
- EZH2 (enhancer of zeste 2 polycomb repressive complex 2 subunit)
- MAPK1 (mitogen-activated protein kinase 1)
- BMI1 (BMI1 proto-oncogene, polycomb ring finger)
- GTF2I (general transcription factor IIi)
- KIT (KIT proto-oncogene, receptor tyrosine kinase)
- NCOA3 (nuclear receptor coactivator 3)
- MCL1 (MCL1 apoptosis regulator, BCL2 family member)
- CDKN1B (cyclin dependent kinase inhibitor 1B)
- MDM2 (MDM2 proto-oncogene)
- GSK3A (glycogen synthase kinase 3 alpha)
- PTK2 (protein tyrosine kinase 2)
- YAP1 (Yes1 associated transcriptional regulator)
- MDM4 (MDM4 regulator of p53)
- PRKAA1 (protein kinase AMP-activated catalytic subunit alpha 1)
- MAPK3 (mitogen-activated protein kinase 3)
- MAPK14 (mitogen-activated protein kinase 14)
- RPS6KB1 (ribosomal protein S6 kinase B1)
- SPHK1 (sphingosine kinase 1)
- CCNE1 (cyclin E1)
- POLR2A (RNA polymerase II subunit A)
- CDK1 (cyclin dependent kinase 1)
- MYB (MYB proto-oncogene, transcription factor)
- STAT2 (signal transducer and activator of transcription 2)
- STAT5A (signal transducer and activator of transcription 5A)
- EIF4EBP1 (eukaryotic translation initiation factor 4E binding protein 1)
